# glycerolipid metabolic process

Organism: Homo sapiens
Source: Harmonizome dataset GO Biological Process Annotations 2015
Set type: biological process

The chemical reactions and pathways involving glycerolipids, any lipid with a glycerol backbone. Diacylglycerol and phosphatidate are key lipid intermediates of glycerolipid biosynthesis. (Gene Ontology, GO_0046486)

Genes (286):
ABHD12 ABHD3 ABHD5 ABHD6 ACACA ACHE ACLY ACP6 ACSL1 ACSL4 ACSL5 ACSL6 AGK AGPAT1 AGPAT2 AGPAT3 AGPAT4 AGPAT5 AJUBA ALDH5A1 ALOX15 ANG APOA1 APOA2 APOA5
APOB APOBR APOC1 APOC3 APOE APOF APOH ARF1 ARF3 ATM BPNT1 BPNT2 CAT CAV1 CAV3 CD81 CDIPT CDS1 CDS2 CEPT1 CETP CHAT CHKA CHKB CHPT1
CPS1 CPT1A CRLS1 CSF1R CWH43 CYP2E1 DAGLA DBI DGAT1 DGAT2 DGKD DGKK DPM1 DPM2 DPM3 DRD2 ELOVL1 ELOVL2 ELOVL3 ELOVL4 ELOVL5 ELOVL6 ELOVL7 ENPP2 ETNK1
ETNK2 FABP4 FABP5 FAR1 FASN FGF2 FIG4 G6PC1 GK GNPAT GPAM GPAT2 GPAT3 GPAT4 GPCPD1 GPD1 GPD1L GPLD1 GPX1 HADHA HADHB HSD17B12 IMPA1 IMPA2 INPP1
INPP4A INPP4B INPP5A INPP5B INPP5D INPP5E INPP5F INPP5J INPP5K INPPL1 INSIG1 INSIG2 IP6K1 IP6K2 IP6K3 LCAT LCLAT1 LIPC LIPE LIPF LPCAT1 LPCAT2 LPCAT3 LPCAT4 LPGAT1
LPIN1 LPIN2 LPIN3 LPL MBOAT1 MBOAT2 MBOAT7 MECP2 MGLL MOGAT1 MOGAT2 MOGAT3 MPPE1 MTM1 MTMR1 MTMR14 MTMR2 MTMR3 MTMR4 MTMR6 MTMR7 NKX2-3 OCRL PAFAH1B1 PCSK9
PCYT1A PCYT1B PCYT2 PDGFRB PEMT PGAP2 PGAP3 PGS1 PHOSPHO1 PI4K2A PI4K2B PI4KA PI4KB PIGA PIGB PIGC PIGF PIGG PIGH PIGL PIGM PIGN PIGO PIGP PIGQ
PIGU PIGV PIGW PIGX PIGY PIGZ PIK3C2A PIK3C2B PIK3C2G PIK3C3 PIK3CA PIK3CB PIK3CD PIK3CG PIK3R1 PIK3R2 PIK3R3 PIK3R4 PIK3R5 PIK3R6 PIKFYVE PIP4K2A PIP4K2B PIP4K2C PIP5K1A
PIP5K1B PIP5K1C PIP5KL1 PISD PITPNB PITPNM3 PLA1A PLA2G10 PLA2G12A PLA2G15 PLA2G1B PLA2G2A PLA2G2D PLA2G2E PLA2G2F PLA2G3 PLA2G4A PLA2G4C PLA2G4D PLA2G4E PLA2G4F PLA2G5 PLA2G6 PLAAT3 PLB1
PLBD1 PLCB1 PLCD4 PLCE1 PLCG2 PLCH2 PLD1 PLD2 PLD3 PLD4 PLD6 PLEK PLIN1 PLSCR1 PNLIPRP2 PNPLA2 PNPLA3 PNPLA6 PNPLA8 PON1 PPP1CA PPP1CB PPP1CC PRKACA PRKACB
PRKACG PTDSS1 PTDSS2 PTEN PTPMT1 PTPN11 PYURF SACM1L SELENOI SERAC1 SERINC1 SERINC2 SERINC3 SERINC5 SH3YL1 SIRT1 SLC22A4 SLC25A1 SLC27A1 SLC27A5 SLC44A1 SLC44A2 SLC44A3 SLC44A4 SLC44A5
SMG1 SMPD4 SYNJ1 SYNJ2 TAFAZZIN TAMM41 TECR THEM5 TNXB TPTE2 VAC14

Link: http://amigo.geneontology.org/amigo/term/GO:0046486
